Organism: Dictyostelium discoideum
Source: Gene Ontology annotations
Aspect: biological process
Evidence codes: IBA biological aspect of ancestor; IC inferred by curator; IEA electronic annotation; ISS sequence or structural similarity

Genes annotated directly (11):
- DDB_G0269722 (hypothetical protein): involved in, IBA; IEA
- DDB_G0281839 (BOP1, N-terminal domain-containing protein): acts upstream of or within, ISS | involved in, IEA
- ddx27 (DEAD/DEAH box helicase): involved in, ISS
- imp3 (U3 small nucleolar ribonucleoprotein protein): acts upstream of or within, ISS | involved in, IBA
- nol6 (Nrap family protein): acts upstream of or within, ISS | involved in, IBA
- nol9 (NUC156 family protein): involved in, ISS
- nola3 (H/ACA RNP complex subunit 3): acts upstream of or within, IC
- nvl (AAA ATPase domain-containing protein): involved in, ISS
- pop4 (RNase MRP protein subunit): involved in, ISS; IBA
- pwp1 (WD40 repeat-containing protein): acts upstream of or within, ISS | involved in, IEA
- utp13 (U3 small nucleolar ribonucleoprotein): acts upstream of or within, ISS | involved in, IEA

Genes annotated directly: involved in, IBA (16):
bysl, DDB_G0267572, DDB_G0269830, DDB_G0275433, DDB_G0279809, DDB_G0284817, DDB_G0290555, DDB_G0293562, DDB_G0295715, ddx10, ddx47, ddx49, mrt4, rps27, rps7, wdr18

Genes annotated directly: involved in, IEA (23):
- bxdc1 (brix domain-containing protein)
- bxdc2 (brix domain-containing protein)
- bxdc5 (brix domain-containing protein)
- DDB_G0267822 (hypothetical protein)
- DDB_G0271724 (hypothetical protein)
- DDB_G0272176 (las1-like protein)
- DDB_G0276449 (hypothetical protein)
- DDB_G0277775 (hypothetical protein)
- DDB_G0279321 (hypothetical protein)
- DDB_G0282549 (hypothetical protein)
- DDB_G0286199 (hypothetical protein)
- DDB_G0286941 (hypothetical protein)
- DDB_G0288255 (hypothetical protein)
- DDB_G0289235 (hypothetical protein)
- DDB_G0290181 (HAT repeat-containing protein)
- DDB_G0293614 (hypothetical protein)
- dimt1l (dimethyladenosine transferase)
- fbl
- fsjC
- mpp10 (U3 small nucleolar ribonucleoprotein)
- ppan (brix domain-containing protein)
- utp11 (U3 small nucleolar ribonucleoprotein)
- utp18 (U3 small nucleolar ribonucleoprotein)

Genes annotated directly: acts upstream of or within, ISS | involved in, IEA; IBA (5):
DDB_G0269312, wdr36, utp15, utp14, imp4

Genes annotated directly: acts upstream of or within, ISS (12):
bms1l, cirh1a, DDB_G0285875, ddx56, drpp30, mrd1, nog1, nol5a, nop14, pwp2, sas10, utp20

Further genes annotated to more specific terms (93):
- DDB_G0267872 (NOL1/NOP2/Sun family protein)
- DDB_G0268212 (hypothetical protein)
- DDB_G0269676 (hypothetical protein)
- DDB_G0270202 (hypothetical protein)
- DDB_G0270496 (TRAUB family protein)
- DDB_G0271100 (hypothetical protein)
- DDB_G0271796 (pseudouridine synthase family protein)
- DDB_G0272090 (hypothetical protein)
- DDB_G0273417 (hypothetical protein)
- DDB_G0273547 (hypothetical protein)
- DDB_G0274505 (hypothetical protein)
- DDB_G0275403 (hypothetical protein)
- DDB_G0275633 (DEAD/DEAH box helicase)
- DDB_G0275919 (hypothetical protein)
- DDB_G0276213 (hypothetical protein)
- DDB_G0276255 (hypothetical protein)
- DDB_G0276783 (hypothetical protein)
- DDB_G0276815 (hypothetical protein)
- DDB_G0277279 (hypothetical protein)
- DDB_G0277359 (hypothetical protein)
- DDB_G0277479 (hypothetical protein)
- DDB_G0278331 (hypothetical protein)
- DDB_G0278493 (hypothetical protein)
- DDB_G0278751 (hypothetical protein)
- DDB_G0279755 (OB fold-containing protein, nucleic acid binding)
- DDB_G0279821 (hypothetical protein)
- DDB_G0279835 (hypothetical protein)
- DDB_G0280251 (hypothetical protein)
- DDB_G0280463 (hypothetical protein)
- DDB_G0281097 (pseudouridine synthase family protein)
- DDB_G0281621 (SART-1 family protein)
- DDB_G0282497 (hypothetical protein)
- DDB_G0282901 (hypothetical protein)
- DDB_G0282961 (hypothetical protein)
- DDB_G0283013 (hypothetical protein)
- DDB_G0283949 (hypothetical protein)
- DDB_G0284343 (hypothetical protein)
- DDB_G0285377 (hypothetical protein)
- DDB_G0285489 (hypothetical protein)
- DDB_G0285543 (hypothetical protein)
- DDB_G0289415 (hypothetical protein)
- DDB_G0290031 (hypothetical protein)
- DDB_G0290553 (NOL1/NOP2/Sun family protein)
- DDB_G0291310 (hypothetical protein)
- DDB_G0291740 (hypothetical protein)
- DDB_G0292146 (hypothetical protein)
- DDB_G0292468 (hypothetical protein)
- DDB_G0292692 (hypothetical protein)
- DDB_G0293412 (hypothetical protein)
- ddx18 (DEAD/DEAH box helicase)
- ddx52 (DEAD/DEAH box helicase)
- ddx55 (DEAD/DEAH box helicase)
- dhx37 (DEAD/DEAH box helicase)
- drpp40 (RNase MRP protein subunit)
- eIF6 (eukaryotic translation initiation factor 6)
- emg1 (hypothetical protein)
- eriA (RNA exonuclease)
- esf2 (RNA-binding region RNP-1 domain-containing protein)
- exosc10 (3'-5' exonuclease)
- fcf1 (FCF1 family protein)
- fsjB
- helA (hypothetical protein)
- lsm6 (LSM domain-containing protein)
- mak16l (MAK16-like protein)
- nat10 (hypothetical protein)
- nhp2l1 (U4/U6 small nuclear ribonucleoprotein)
- nol1 (NOL1/NOP2/Sun family protein)
- nol10 (NUC153 domain-containing protein)
- nola1 (Gar1 family protein)
- nola2 (H/ACA RNP complex subunit 2)
- nola4 (DKCLD domain-containing protein)
- pop1 (RNase MRP protein subunit)
- rcl1 (RNA 3'-terminal phosphate cyclase family protein)
- rexo1 (RNA exonuclease 1)
- rexo4 (RNA exonuclease 4)
- rio1 (RIO family protein kinase)
- rio2 (RIO family protein kinase)
- rpl35 (S60 ribosomal protein L35)
- rpl37 (ribosomal protein L37)
- rpl7 (S60 ribosomal protein L7)
- rpl7a (60S ribosomal protein L7a)
- rps13 (40S ribosomal protein S13)
- rps16 (40S ribosomal protein S16)
- rps19 (40S ribosomal protein S19)
- rps21 (40S ribosomal protein S21)
- rps28 (40S ribosomal protein S28)
- rrs1 (ribosome biogenesis regulatory protein)
- utp23 (FCF1 family protein)
- utp5 (NUC189 domain-containing protein)
- utp6 (U3 small nucleolar ribonucleoprotein)
- wdr12 (NLE domain-containing protein)
- wdr3 (U3 small nucleolar ribonucleoprotein)
- wdr46 (BING4 C-terminal domain-containing protein)

GO term: rRNA processing
Any process involved in the conversion of a primary ribosomal RNA (rRNA) transcript into one or more mature rRNA molecules.
Identifier: GO:0006364
Parent terms: is a RNA processing; is a rRNA metabolic process; part of ribosome biogenesis
Child terms with annotated genes: rRNA modification (33); maturation of 5.8S rRNA (33); maturation of LSU-rRNA (29); endonucleolytic cleavage of tricistronic rRNA transcript (SSU-rRNA, 5.8S rRNA, LSU-rRNA) (20); maturation of 5S rRNA (1); rRNA 5'-end processing (5); maturation of SSU-rRNA (51); rRNA 3'-end processing (11)
